Organism: Mus musculus
Source: Gene Ontology annotations
Aspect: biological process
Evidence codes: IEA electronic annotation; ISO sequence orthology

Genes annotated directly (5):
- Egf (epidermal growth factor): involved in, IEA; ISO
- Fgf2 (fibroblast growth factor 2): involved in, IEA; ISO
- Mmrn2 (multimerin 2): involved in, IEA; ISO
- Pik3cd (phosphatidylinositol-4,5-bisphosphate 3-kinase catalytic subunit delta): involved in, ISO
- Vegfa (vascular endothelial growth factor A): involved in, ISO

Further genes annotated to more specific terms (4):
Gata3 Six1 Gdnf Six4

GO term: positive regulation of epithelial tube formation
Any process that activates or increases the frequency, rate or extent of epithelial tube formation.
Identifier: GO:1905278
Synonyms: up regulation of epithelial tube formation; up-regulation of epithelial tube formation; upregulation of epithelial tube formation
Parent terms: is a positive regulation of multicellular organismal process; is a regulation of epithelial tube formation; is a positive regulation of morphogenesis of an epithelium
Regulates: positively regulates epithelial tube formation
Child terms with annotated genes: positive regulation of ureteric bud formation (4)
